microRNA set: RP11-276H7.2
Species: Homo sapiens
Database: miEAA, NPInter mature

microRNAs (1):
- hsa-miR-106a-3p
